myoz2
Homo sapiens, Harmonizome dataset GeneRIF Biological Term Annotations

myozenin 2. The protein encoded by this gene belongs to a family of sarcomeric proteins that bind to calcineurin, a phosphatase involved in calcium-dependent signal transduction in diverse cell types. These family members tether calcineurin to alpha-actinin at the z-line of the sarcomere of cardiac and skeletal muscle cells, and thus they are important for calcineurin signaling. Mutations in this gene cause cardiomyopathy familial hypertrophic type 16, a hereditary heart disorder. [provided by RefSeq, Aug 2011] (NCBI Entrez Gene Database, 51778)

Set type: biological term
Association: gene-biological term associations from literature-supported statements describing functions of genes
Measurement: association by literature curation

Genes (2):
MYOZ2, MYOZ1
